Organism: Mus musculus
Source: miEAA, miRPathDB GO Cellular component mature

microRNAs (2):
- mmu-miR-1901
- mmu-miR-337-3p

microRNA set: bicellular tight junction
